Organism: Homo sapiens
Source: Harmonizome dataset COMPARTMENTS Experimental Protein Localization Evidence Scores
Set type: cellular component
Association: protein-cellular component associations by integrating evidence from experimental studies
Measurement: association by data aggregation

Genes (89):
- TRPC7 (transient receptor potential cation channel subfamily C member 7)
- FHL2 (four and a half LIM domains 2)
- ENAH (ENAH actin regulator)
- PDLIM7 (PDZ and LIM domain 7)
- PXN (paxillin)
- LRCH4 (leucine rich repeats and calponin homology domain containing 4)
- PLEC (plectin)
- HENMT1 (HEN methyltransferase 1)
- TUT7 (terminal uridylyl transferase 7)
- REXO2 (RNA exonuclease 2)
- CDH1 (cadherin 1)
- ZNF185 (zinc finger protein 185 with LIM domain)
- N4BP2 (NEDD4 binding protein 2)
- PRICKLE1 (prickle planar cell polarity protein 1)
- PPFIA1 (PPFI scaffold protein A1)
- TNC (tenascin C)
- SIKE1 (suppressor of IKBKE 1)
- PDLIM5 (PDZ and LIM domain 5)
- PNMA1 (PNMA family member 1)
- LIMA1 (LIM domain and actin binding 1)
- EBAG9 (estrogen receptor binding site associated antigen 9)
- LASP1 (LIM and SH3 protein 1)
- LUC7L3 (LUC7 like 3 pre-mRNA splicing factor)
- GCLM (glutamate-cysteine ligase modifier subunit)
- ARAP2 (ArfGAP with RhoGAP domain, ankyrin repeat and PH domain 2)
- GPBP1L1 (GC-rich promoter binding protein 1 like 1)
- FCMR (Fc mu receptor)
- VASP (vasodilator stimulated phosphoprotein)
- USP40 (ubiquitin specific peptidase 40)
- MYO5A (myosin VA)
- MYH6 (myosin heavy chain 6)
- MYH7 (myosin heavy chain 7)
- IGFLR1 (IGF like family receptor 1)
- AATF (apoptosis antagonizing transcription factor)
- HSH2D (hematopoietic SH2 domain containing)
- ZYX (zyxin)
- BCAR1 (BCAR1 scaffold protein, Cas family member)
- EIF2B2 (eukaryotic translation initiation factor 2B subunit beta)
- TIMCC (TIM double twin CX3C motif chaperone)
- RAET1E (retinoic acid early transcript 1E)
- ILK (integrin linked kinase)
- NAV1 (neuron navigator 1)
- COP1 (COP1 E3 ubiquitin ligase)
- RASAL2 (RAS protein activator like 2)
- PARVA (parvin alpha)
- SENP1 (SUMO specific peptidase 1)
- ITGAV (integrin subunit alpha V)
- CNTD1 (cyclin N-terminal domain containing 1)
- TEKT2 (tektin 2)
- C2CD4B (C2 calcium dependent domain containing 4B)
- SNX32 (sorting nexin 32)
- PLAAT1 (phospholipase A and acyltransferase 1)
- TADA1 (transcriptional adaptor 1)
- AJM1 (apical junction component 1 homolog)
- NUP214 (nucleoporin 214)
- ABCB1 (ATP binding cassette subfamily B member 1)
- SLC4A7 (solute carrier family 4 member 7)
- ARL2 (ARF like GTPase 2)
- GPATCH2 (G-patch domain containing 2)
- SORBS1 (sorbin and SH3 domain containing 1)
- SORBS3 (sorbin and SH3 domain containing 3)
- EXD3 (exonuclease 3'-5' domain containing 3)
- FCHSD2 (FCH and double SH3 domains 2)
- FERMT2 (FERM domain containing kindlin 2)
- LRRC7 (leucine rich repeat containing 7)
- SMIM11 (small integral membrane protein 11)
- FAM222A (family with sequence similarity 222 member A)
- GLRX3 (glutaredoxin 3)
- AHDC1 (AT-hook DNA binding motif containing 1)
- TLN2 (talin 2)
- TLN1 (talin 1)
- SDC1 (syndecan 1)
- CORO2B (coronin 2B)
- ERC1 (ELKS/RAB6-interacting/CAST family member 1)
- MISP (mitotic spindle positioning)
- LMLN (leishmanolysin like peptidase)
- KIF22 (kinesin family member 22)
- GIT1 (GIT ArfGAP 1)
- LPP (LIM domain containing preferred translocation partner in lipoma)
- TAS2R42 (taste 2 receptor member 42)
- METTL27 (methyltransferase like 27)
- MRPL44 (mitochondrial ribosomal protein L44)
- TRIP6 (thyroid hormone receptor interactor 6)
- LIG4 (DNA ligase 4)
- TMEM53 (transmembrane protein 53)
- CARD6 (caspase recruitment domain family member 6)
- UBOX5 (U-box domain containing 5)
- FAF1 (Fas associated factor 1)
- RTN4R (reticulon 4 receptor)

Gene list: cell-substrate adherens junction
An adherens junction which connects a cell to the extracellular matrix. (Gene Ontology, GO_0005924)
